# positive regulation of lysosomal protein catabolic process

Organism: Homo sapiens
Source: Gene Ontology annotations
Aspect: biological process
Evidence codes: IEA electronic annotation; IMP mutant phenotype; ISS sequence or structural similarity; TAS traceable author statement

Any process that activates or increases the frequency, rate or extent of lysosomal protein catabolic process.

Genes annotated directly (6):
- GGA3 (golgi associated, gamma adaptin ear containing, ARF binding protein 3): involved in, TAS PMID:17116753
- LRP1 (LDL receptor related protein 1): involved in, IMP (has input APP; occurs in smooth muscle cell of the brain vasculature; part of amyloid-beta clearance by cellular catabolic process; has input APP; occurs in smooth muscle cell of the brain vasculature) PMID:23152628
- LRP2 (LDL receptor related protein 2): involved in, ISS (has input APP; has input CLU) PMID:9228033
- LAPTM5 (lysosomal protein transmembrane 5): involved in, IEA
- LDLR (low density lipoprotein receptor): involved in, ISS (occurs in astrocyte; has input APP; part of amyloid-beta clearance); IEA
- MARCHF2 (membrane associated ring-CH-type finger 2): involved in, IMP PMID:29573664

Identifier: GO:1905167
Synonyms: positive regulation of cellular protein breakdown in lysosome; positive regulation of cellular protein catabolic process in lysosome; positive regulation of cellular protein catabolism in lysosome; positive regulation of cellular protein degradation in lysosome; positive regulation of lysosomal protein catabolism; positive regulation of lysosomal protein degradation
Parent terms: is a positive regulation of protein catabolic process in the vacuole; is a regulation of lysosomal protein catabolic process
Regulates: positively regulates lysosomal protein catabolic process
